Wilms Tumor
Homo sapiens, Harmonizome dataset HuGE Navigator Gene-Phenotype Associations

Set type: phenotype
Association: gene-phenotype associations by automated GWAS curation
Measurement: genetic association by text-mining

Genes (14):
AMER1, BIRC5, BRCA2, CTNNB1, DDX1, DLG2, EWSR1, FBXW7, MTHFR, MYCN, NBN, PALB2, TP53, WT1
